Joubert syndrome 21
Danio rerio, Alliance of Genome Resources disease annotations

A Joubert syndrome that has material basis in homozygous or compound heterozygous mutation in the CSPP1 gene on chromosome 8q13.

Identifier: DOID:0110990
Synonyms: CSPP1-RELATED CONDITION; CSPP1-RELATED DISORDERS; JBTS21
Parent terms: is a Joubert syndrome
Evidence codes: IEA electronic annotation

Associated genes (1):
- cspp1b (centrosome and spindle pole associated protein 1b): implicated via orthology, IEA based on CSPP1 (Hsa)
